Organism: Homo sapiens
Source: Harmonizome dataset GO Cellular Component Annotations 2015
Set type: cellular component

Genes (36):
- ABCA1 (ATP binding cassette subfamily A member 1)
- APOA1 (apolipoprotein A1)
- APOA2 (apolipoprotein A2)
- APOA5 (apolipoprotein A5)
- APOB (apolipoprotein B)
- APOBR (apolipoprotein B receptor)
- APOC1 (apolipoprotein C1)
- APOC2 (apolipoprotein C2)
- APOC3 (apolipoprotein C3)
- APOC4 (apolipoprotein C4)
- APOE (apolipoprotein E)
- APOF (apolipoprotein F)
- APOH (apolipoprotein H)
- APOL1 (apolipoprotein L1)
- APOM (apolipoprotein M)
- APOO (apolipoprotein O)
- CETP (cholesteryl ester transfer protein)
- CLU (clusterin)
- GPIHBP1 (glycosylphosphatidylinositol anchored high density lipoprotein binding protein 1)
- HDLBP (high density lipoprotein binding protein)
- HPR (haptoglobin-related protein)
- LCAT (lecithin-cholesterol acyltransferase)
- LDLR (low density lipoprotein receptor)
- LIPC (lipase C, hepatic type)
- LPL (lipoprotein lipase)
- LSR (lipolysis stimulated lipoprotein receptor)
- MSR1 (macrophage scavenger receptor 1)
- PCYOX1 (prenylcysteine oxidase 1)
- PLA2G7 (phospholipase A2 group VII)
- PON1 (paraoxonase 1)
- SAA1 (serum amyloid A1)
- SAA2 (serum amyloid A2)
- SAA4 (serum amyloid A4, constitutive)
- SELENOS (selenoprotein S)
- SORL1 (sortilin related receptor 1)
- VLDLR (very low density lipoprotein receptor)

Set: plasma lipoprotein particle
A spherical particle with a hydrophobic core of triglycerides and/or cholesterol esters, surrounded by an amphipathic monolayer of phospholipids, cholesterol and apolipoproteins. Plasma lipoprotein particles transport lipids, which are non-covalently associated with the particles, in the blood or lymph. (Gene Ontology, GO_0034358)
Link: http://amigo.geneontology.org/amigo/term/GO:0034358
